Organism: Homo sapiens
Source: Harmonizome dataset GO Molecular Function Annotations 2025
Set type: molecular function
Association: gene-molecular function associations from curated gene annotations
Measurement: association by literature curation

Genes (13):
ACP3 NT5C NT5C1A NT5C1B-RDH14 NT5C2 NT5C3A NT5C3B NT5DC1 NT5DC2 NT5DC3 NT5DC4 NT5E NT5M

Set: 5'-nucleotidase activity
Catalysis of the reaction: a 5'-ribonucleotide + H2O = a ribonucleoside + phosphate. (Gene Ontology, GO_0008253)
Link: http://amigo.geneontology.org/amigo/term/GO:0008253
